Transcription factor: RARA (retinoic acid receptor alpha) (part 1 of 4)
Species: Homo sapiens
Database: TFLink, small- and large-scale evidence

Targets (13912):
A1BG, A1CF, A2M, AAAS, AACS, AADAC, AADACL4, AADAT, AAGAB, AAK1, AAMDC, AAMP, AANAT, AAR2, AARD, AARS1, AARS2, AARSD1, AASDH, AASDHPPT, AASS, AATF, ABAT, ABCA1, ABCA10,
ABCA12, ABCA2, ABCA3, ABCA4, ABCA5, ABCA6, ABCA7, ABCB1, ABCB10, ABCB4, ABCB6, ABCB7, ABCB8, ABCB9, ABCC1, ABCC10, ABCC12, ABCC2, ABCC3, ABCC4, ABCC5, ABCC6, ABCD1, ABCD2, ABCD3,
ABCD4, ABCE1, ABCF1, ABCF2, ABCF3, ABCG1, ABCG2, ABCG4, ABHD1, ABHD10, ABHD11, ABHD12, ABHD13, ABHD14A, ABHD14A-ACY1, ABHD14B, ABHD15, ABHD16A, ABHD17A, ABHD17B, ABHD17C, ABHD18, ABHD2, ABHD3, ABHD4,
ABHD5, ABHD6, ABHD8, ABI2, ABI3, ABITRAM, ABL1, ABL2, ABLIM1, ABLIM2, ABLIM3, ABR, ABRA, ABRACL, ABRAXAS1, ABRAXAS2, ABT1, ABTB1, ABTB2, ABTB3, ACAA1, ACAA2, ACACA, ACACB, ACAD10,
ACAD11, ACAD8, ACAD9, ACADL, ACADM, ACADS, ACADSB, ACADVL, ACAP1, ACAP2, ACAP3, ACAT1, ACAT2, ACBD3, ACBD4, ACBD5, ACBD6, ACBD7, ACD, ACE2, ACER2, ACER3, ACHE, ACIN1, ACKR2,
ACKR3, ACLY, ACO1, ACO2, ACOT11, ACOT13, ACOT2, ACOT6, ACOT7, ACOT8, ACOT9, ACOX1, ACOX2, ACOX3, ACOXL, ACP1, ACP2, ACP3, ACP5, ACP6, ACSBG2, ACSF2, ACSF3, ACSL1, ACSL3,
ACSL4, ACSL5, ACSL6, ACSM1, ACSM2A, ACSM2B, ACSM3, ACSS1, ACSS2, ACSS3, ACTA1, ACTA2, ACTB, ACTG1, ACTL6A, ACTL6B, ACTL8, ACTMAP, ACTN1, ACTN2, ACTN3, ACTN4, ACTR10, ACTR1A, ACTR1B,
ACTR2, ACTR3, ACTR3B, ACTR3C, ACTR5, ACTR6, ACTR8, ACVR1, ACVR1B, ACVR1C, ACVR2A, ACVR2B, ACVRL1, ACY1, ACY3, ACYP1, ACYP2, ADA, ADA2, ADAD1, ADAD2, ADAM10, ADAM11, ADAM12, ADAM15,
ADAM17, ADAM18, ADAM22, ADAM28, ADAM29, ADAM32, ADAM33, ADAM9, ADAMTS1, ADAMTS10, ADAMTS14, ADAMTS15, ADAMTS16, ADAMTS17, ADAMTS2, ADAMTS3, ADAMTS6, ADAMTS7, ADAMTS9, ADAMTSL4, ADAMTSL5, ADAP1, ADAP2, ADAR, ADARB1,
ADARB2, ADAT1, ADAT2, ADAT3, ADCK1, ADCK2, ADCK5, ADCY10, ADCY2, ADCY3, ADCY4, ADCY6, ADCY7, ADCY9, ADD1, ADD2, ADD3, ADGB, ADGRA2, ADGRA3, ADGRB2, ADGRB3, ADGRD1, ADGRD2, ADGRE2,
ADGRE3, ADGRE5, ADGRF3, ADGRG1, ADGRG3, ADGRG5, ADGRG6, ADGRL1, ADGRL2, ADGRL3, ADGRL4, ADGRV1, ADH1C, ADH4, ADH5, ADHFE1, ADI1, ADIPOQ, ADIPOR1, ADIPOR2, ADIRF, ADISSP, ADK, ADM, ADM5,
ADNP, ADNP2, ADO, ADORA1, ADORA2A, ADORA2B, ADORA3, ADPGK, ADPRHL1, ADPRM, ADPRS, ADRA1A, ADRA1B, ADRA1D, ADRA2A, ADRA2B, ADRA2C, ADRB1, ADRM1, ADSL, ADSS1, ADSS2, ADTRP, AEBP2, AEN,
AFAP1L2, AFDN, AFF1, AFF2, AFF4, AFG1L, AFG2A, AFG2B, AFG3L2, AFMID, AFP, AFTPH, AGA, AGAP1, AGAP2, AGAP3, AGBL2, AGBL3, AGBL5, AGFG1, AGFG2, AGGF1, AGK, AGL, AGMAT,
AGO1, AGO2, AGO3, AGO4, AGPAT1, AGPAT2, AGPAT3, AGPAT4, AGPAT5, AGPS, AGRN, AGRP, AGT, AGTPBP1, AGTRAP, AGXT, AHCTF1, AHCY, AHCYL1, AHCYL2, AHDC1, AHI1, AHNAK, AHR, AHRR,
AHSA1, AHSA2P, AHSG, AIDA, AIF1, AIF1L, AIFM1, AIFM2, AIFM3, AIG1, AIM2, AIMP1, AIMP2, AIP, AIRE, AIRIM, AJAP1, AJM1, AJUBA, AK1, AK2, AK4, AK6, AK7, AK9,
AKAIN1, AKAP1, AKAP10, AKAP11, AKAP12, AKAP13, AKAP17A, AKAP7, AKAP8, AKAP8L, AKAP9, AKIP1, AKIRIN1, AKIRIN2, AKNA, AKR1A1, AKR1B1, AKR1C1, AKR1C4, AKR1D1, AKR7A2, AKT1, AKT1S1, AKT2, AKT3,
AKTIP, ALAD, ALAS1, ALB, ALCAM, ALDH16A1, ALDH18A1, ALDH1A1, ALDH1A2, ALDH1B1, ALDH1L1, ALDH1L2, ALDH2, ALDH3A1, ALDH3A2, ALDH3B1, ALDH3B2, ALDH4A1, ALDH5A1, ALDH6A1, ALDH7A1, ALDH9A1, ALDOA, ALDOC, ALG1,
ALG10, ALG10B, ALG11, ALG12, ALG13, ALG1L1P, ALG1L2, ALG2, ALG3, ALG5, ALG6, ALG8, ALG9, ALK, ALKAL1, ALKBH1, ALKBH2, ALKBH3, ALKBH4, ALKBH5, ALKBH6, ALKBH7, ALKBH8, ALLC, ALMS1,
ALOX12, ALOX12B, ALOX5, ALOX5AP, ALOXE3, ALPK2, ALPK3, ALPL, ALPP, ALS2, ALS2CL, ALYREF, AMACR, AMBP, AMBRA1, AMD1, AMDHD1, AMDHD2, AMER1, AMER3, AMFR, AMH, AMIGO1, AMIGO2, AMIGO3,
AMMECR1, AMMECR1L, AMN1, AMOT, AMOTL1, AMOTL2, AMPD2, AMPD3, AMT, AMZ1, AMZ2, ANAPC1, ANAPC10, ANAPC11, ANAPC13, ANAPC15, ANAPC16, ANAPC2, ANAPC4, ANAPC5, ANAPC7, ANG, ANGEL1, ANGEL2, ANGPTL1,
ANGPTL2, ANGPTL4, ANGPTL8, ANK1, ANK2, ANK3, ANKAR, ANKDD1A, ANKEF1, ANKFY1, ANKH, ANKHD1, ANKHD1-EIF4EBP3, ANKIB1, ANKLE1, ANKLE2, ANKMY1, ANKMY2, ANKRA2, ANKRD1, ANKRD10, ANKRD11, ANKRD12, ANKRD13A, ANKRD13B,
ANKRD13C, ANKRD13C-DT, ANKRD13D, ANKRD16, ANKRD17, ANKRD18A, ANKRD2, ANKRD20A4P, ANKRD22, ANKRD23, ANKRD24, ANKRD27, ANKRD28, ANKRD29, ANKRD30A, ANKRD30B, ANKRD31, ANKRD33, ANKRD33B, ANKRD34A, ANKRD34B, ANKRD35, ANKRD36, ANKRD36B, ANKRD36C,
ANKRD37, ANKRD39, ANKRD40, ANKRD42, ANKRD44, ANKRD45, ANKRD46, ANKRD49, ANKRD50, ANKRD52, ANKRD54, ANKRD55, ANKRD6, ANKRD62, ANKRD63, ANKRD65, ANKRD9, ANKS1A, ANKS1B, ANKS3, ANKS4B, ANKS6, ANKZF1, ANLN, ANO1,
ANO10, ANO3, ANO6, ANO7, ANO8, ANO9, ANP32A, ANP32B, ANP32E, ANPEP, ANTKMT, ANTXR1, ANTXR2, ANTXRL, ANXA11, ANXA2, ANXA2R, ANXA3, ANXA4, ANXA5, ANXA6, ANXA7, ANXA8, ANXA9, AOAH,
AOC1, AOC2, AOPEP, AOX1, AP1AR, AP1B1, AP1G1, AP1G2, AP1M1, AP1M2, AP1S1, AP1S2, AP2A1, AP2A2, AP2B1, AP2M1, AP2S1, AP3B1, AP3B2, AP3D1, AP3M1, AP3M2, AP3S1, AP3S2, AP4B1,
AP4E1, AP4M1, AP4S1, AP5B1, AP5M1, AP5S1, AP5Z1, APAF1, APBA1, APBA2, APBA3, APBB1, APBB1IP, APBB2, APBB3, APC, APC2, APEH, APEX1, APEX2, APH1A, APH1B, API5, APIP, APLF,
APLN, APLNR, APLP1, APLP2, APMAP, APOA1, APOA2, APOA4, APOA5, APOB, APOBEC1, APOBEC3B, APOBEC3C, APOBEC3D, APOBEC3G, APOBEC3H, APOBR, APOC2, APOC3, APOC4, APOE, APOF, APOL1, APOL2, APOL3,
APOL4, APOLD1, APOM, APOO, APOOL, APP, APPBP2, APPL1, APPL2, APRT, APTX, AQP10, AQP3, AQP6, AQP7, AQR, AR, ARAF, ARAP1, ARAP2, ARAP3, ARB2A, ARCN1, AREG, ARF1,
ARF3, ARF4, ARF5, ARF6, ARFGAP1, ARFGAP2, ARFGAP3, ARFGEF1, ARFGEF2, ARFGEF3, ARFIP1, ARFIP2, ARFRP1, ARG2, ARGLU1, ARHGAP1, ARHGAP10, ARHGAP11A, ARHGAP11B, ARHGAP12, ARHGAP15, ARHGAP17, ARHGAP18, ARHGAP20, ARHGAP21,
ARHGAP22, ARHGAP23, ARHGAP24, ARHGAP25, ARHGAP26, ARHGAP27, ARHGAP29, ARHGAP30, ARHGAP31, ARHGAP32, ARHGAP33, ARHGAP39, ARHGAP4, ARHGAP40, ARHGAP42, ARHGAP45, ARHGAP5, ARHGAP8, ARHGAP9, ARHGDIA, ARHGDIB, ARHGDIG, ARHGEF1, ARHGEF10L, ARHGEF11,
ARHGEF12, ARHGEF16, ARHGEF17, ARHGEF18, ARHGEF19, ARHGEF2, ARHGEF26, ARHGEF28, ARHGEF3, ARHGEF33, ARHGEF37, ARHGEF39, ARHGEF4, ARHGEF40, ARHGEF6, ARHGEF7, ARHGEF9, ARID1A, ARID1B, ARID2, ARID3A, ARID3B, ARID4A, ARID4B, ARID5A,
ARID5B, ARIH1, ARIH2, ARIH2OS, ARK2C, ARK2N, ARL1, ARL10, ARL11, ARL14EP, ARL14EPL, ARL15, ARL16, ARL17A, ARL2, ARL2-SNX15, ARL2BP, ARL3, ARL4A, ARL4C, ARL4D, ARL5A, ARL5B, ARL5C, ARL6,
ARL6IP1, ARL6IP4, ARL6IP5, ARL6IP6, ARL8A, ARL8B, ARLN, ARMC1, ARMC10, ARMC12, ARMC2, ARMC5, ARMC6, ARMC7, ARMC8, ARMC9, ARMCX4, ARMCX5, ARMH1, ARMH2, ARMH3, ARMH4, ARNT, ARPC1A, ARPC1B,
ARPC2, ARPC3, ARPC4, ARPC4-TTLL3, ARPC5, ARPC5L, ARPIN, ARPIN-AP3S2, ARPP19, ARPP21, ARRB1, ARRB2, ARRDC1, ARRDC2, ARRDC3, ARRDC4, ARSA, ARSB, ARSD, ARSF, ARSG, ARSH, ARSI, ARSK, ART3,
ART5, ARV1, ARVCF, ARX, ASAH1, ASAP1, ASAP2, ASAP3, ASB1, ASB13, ASB2, ASB3, ASB6, ASB7, ASB8, ASCC1, ASCC2, ASCC3, ASDURF, ASF1A, ASF1B, ASGR1, ASGR2, ASH1L, ASH2L,
ASIC1, ASIC2, ASIC3, ASIC4, ASL, ASMTL, ASNS, ASNSD1, ASPA, ASPDH, ASPG, ASPH, ASPHD1, ASPHD2, ASPNAT, ASPSCR1, ASRGL1, ASS1, ASTE1, ASTL, ASTN2, ASXL1, ASXL2, ASXL3, ASZ1,
ATAD1, ATAD2, ATAD2B, ATAD3A, ATAD3B, ATAD5, ATAT1, ATCAY, ATE1, ATF1, ATF2, ATF3, ATF4, ATF5, ATF6, ATF6B, ATF7, ATF7-NPFF, ATF7IP, ATF7IP2, ATG10, ATG101, ATG12, ATG13, ATG14,
ATG16L1, ATG16L2, ATG2A, ATG2B, ATG3, ATG4A, ATG4B, ATG4C, ATG4D, ATG5, ATG7, ATG9A, ATIC, ATL1, ATL2, ATL3, ATM, ATMIN, ATN1, ATOH1, ATOH8, ATOSA, ATOSB, ATOX1, ATP10A,
ATP10D, ATP11A, ATP11B, ATP11C, ATP13A1, ATP13A2, ATP13A3, ATP13A4, ATP1A1, ATP1A3, ATP1B1, ATP1B3, ATP23, ATP2A1, ATP2A2, ATP2A3, ATP2B1, ATP2B2, ATP2B4, ATP2C1, ATP2C2, ATP4A, ATP4B, ATP5F1A, ATP5F1B,
ATP5F1C, ATP5F1D, ATP5F1E, ATP5IF1, ATP5MC1, ATP5MC2, ATP5MC3, ATP5ME, ATP5MF, ATP5MF-PTCD1, ATP5MG, ATP5MJ, ATP5MK, ATP5PB, ATP5PD, ATP5PF, ATP5PO, ATP6AP1, ATP6AP1L, ATP6AP2, ATP6V0A1, ATP6V0A2, ATP6V0A4, ATP6V0B, ATP6V0C,
ATP6V0D1, ATP6V0D2, ATP6V0E1, ATP6V0E2, ATP6V1A, ATP6V1B2, ATP6V1C1, ATP6V1C2, ATP6V1D, ATP6V1E1, ATP6V1E2, ATP6V1F, ATP6V1G1, ATP6V1G2, ATP6V1G2-DDX39B, ATP6V1H, ATP7A, ATP7B, ATP8A1, ATP8B1, ATP8B2, ATP8B3, ATP8B4, ATP9A, ATP9B,
ATPAF1, ATPAF2, ATPSCKMT, ATR, ATRAID, ATRIP, ATRN, ATRX, ATXN1, ATXN10, ATXN1L, ATXN2, ATXN2L, ATXN3, ATXN7, ATXN7L1, ATXN7L2, ATXN7L3, ATXN7L3B, AUH, AUNIP, AUP1, AURKA, AURKAIP1, AURKB,
AUTS2, AVEN, AVIL, AVL9, AVP, AVPI1, AVPR1A, AXDND1, AXIN1, AXIN2, AZI2, AZIN1, AZIN2, AZU1, B2M, B3GALNT1, B3GALNT2, B3GALT4, B3GALT6, B3GAT1, B3GAT2, B3GAT3, B3GLCT, B3GNT2, B3GNT3,
B3GNT4, B3GNT5, B3GNT8, B4GALNT1, B4GALNT2, B4GALNT4, B4GALT1, B4GALT2, B4GALT3, B4GALT4, B4GALT5, B4GALT6, B4GALT7, B4GAT1, B9D1, B9D2, BAALC, BABAM1, BABAM2, BACE1, BACE2, BACH1, BACH2, BAD, BAG1,
BAG2, BAG3, BAG4, BAG5, BAG6, BAHCC1, BAHD1, BAIAP2, BAIAP2L1, BAIAP2L2, BAIAP3, BAK1, BAMBI, BANF1, BANK1, BANP, BAP1, BAP18, BARD1, BARHL1, BARX1, BASP1, BATF, BATF2, BATF3,
BAX, BAZ1A, BAZ1B, BAZ2A, BAZ2B, BBC3, BBIP1, BBLN, BBOF1, BBOX1, BBS1, BBS10, BBS12, BBS2, BBS4, BBS5, BBS7, BBS9, BBX, BCAM, BCAP29, BCAP31, BCAR1, BCAR3, BCAS1,
BCAS2, BCAS3, BCAS4, BCAT1, BCAT2, BCCIP, BCDIN3D, BCKDHA, BCKDHB, BCKDK, BCL10, BCL11A, BCL11B, BCL2, BCL2A1, BCL2L1, BCL2L11, BCL2L12, BCL2L13, BCL2L2, BCL3, BCL6, BCL6B, BCL7A, BCL7B,
BCL7C, BCL9, BCL9L, BCLAF1, BCO2, BCOR, BCORL1, BCR, BCS1L, BDH1, BDKRB1, BDKRB2, BDNF, BDP1, BECN1, BEGAIN, BEND3, BEND6, BEST1, BEST3, BET1, BET1L, BFAR, BFSP1, BGLAP,
BHLHA15, BHLHA9, BHLHE23, BHLHE40, BHLHE41, BHMT, BICD1, BICD2, BICDL1, BICDL2, BICRA, BICRAL, BID, BIN1, BIN2, BIN3, BIRC2, BIRC3, BIRC5, BIRC6, BIRC7, BIVM, BKGD, BLACE, BLCAP,
BLM, BLMH, BLNK, BLOC1S1, BLOC1S2, BLOC1S3, BLOC1S4, BLOC1S5, BLOC1S5-TXNDC5, BLOC1S6, BLTP1, BLTP2, BLTP3A, BLTP3B, BLVRA, BLVRB, BLZF1, BMAL1, BMAL2, BMERB1, BMF, BMI1, BMP1, BMP2K, BMP4,
BMP7, BMP8B, BMPR1A, BMPR2, BMS1, BNC2, BNIP1, BNIP2, BNIP3, BNIP3L, BOC, BOD1, BOD1L1, BOLA1, BOLA3, BOLL, BOP1, BORA, BORCS5, BORCS7, BORCS7-ASMT, BORCS8, BPGM, BPHL, BPI,
BPIFB1, BPIFB2, BPIFB4, BPIFB6, BPNT1, BPNT2, BPTF, BRAF, BRAP, BRAT1, BRCA1, BRCA2, BRCC3, BRD1, BRD10, BRD2, BRD3, BRD3OS, BRD4, BRD7, BRD8, BRD9, BRF1, BRF2, BRI3,
BRI3BP, BRICD5, BRINP2, BRIP1, BRIX1, BRK1, BRME1, BRMS1, BRMS1L, BROX, BRPF1, BRPF3, BRSK1, BRSK2, BRWD1, BRWD3, BSCL2, BSDC1, BSG, BSN, BSPRY, BST1, BST2, BSX, BTAF1,
BTBD1, BTBD10, BTBD17, BTBD18, BTBD19, BTBD2, BTBD3, BTBD6, BTBD7, BTBD9, BTD, BTF3, BTF3L4, BTG1, BTG2, BTG4, BTK, BTN2A1, BTN2A2, BTNL9, BTRC, BUB1, BUB1B, BUB3, BUD13,
BUD23, BUD31, BYSL, BZW1, BZW2, C10orf143, C10orf55, C10orf90, C11orf21, C11orf24, C11orf52, C11orf65, C11orf68, C11orf71, C11orf91, C11orf96, C11orf97, C11orf98, C12orf42, C12orf43, C12orf57, C12orf76, C13orf46, C14orf119, C14orf93,
C15orf40, C15orf61, C15orf62, C16orf46, C16orf54, C16orf86, C16orf95, C17orf100, C17orf113, C17orf58, C17orf67, C17orf75, C18orf21, C18orf32, C18orf54, C18orf63, C19orf12, C19orf25, C19orf33, C19orf38, C19orf44, C19orf47, C19orf48P, C19orf53, C19orf67,
C19orf73, C19orf81, C1D, C1GALT1, C1GALT1C1, C1GALT1C1L, C1orf122, C1orf146, C1orf159, C1orf162, C1orf167, C1orf174, C1orf198, C1orf21, C1orf210, C1orf216, C1orf232, C1orf35, C1orf50, C1orf52, C1orf53, C1orf54, C1orf56, C1orf74, C1orf94,
C1QA, C1QBP, C1QL1, C1QL4, C1QTNF1, C1QTNF12, C1QTNF4, C1QTNF5, C1QTNF6, C1QTNF8, C1QTNF9, C1QTNF9B, C1RL, C1S, C2, C20orf141, C20orf203, C20orf204, C20orf96, C21orf58, C21orf91, C22orf23, C22orf39, C22orf46P, C2CD2,
C2CD2L, C2CD3, C2CD4A, C2CD4D, C2CD5, C2orf15, C2orf42, C2orf68, C2orf69, C2orf72, C2orf76, C2orf81, C2orf92, C3, C3AR1, C3orf18, C3orf38, C3orf52, C3orf62, C3orf80, C3orf86P, C4BPA, C4BPB, C4orf33, C4orf36,
C4orf46, C5, C5AR1, C5AR2, C5orf15, C5orf22, C5orf24, C5orf34, C5orf47, C5orf63, C6orf120, C6orf136, C6orf47, C6orf52, C6orf62, C6orf89, C7orf25, C7orf57, C8A, C8B, C8G, C8orf33, C8orf44, C8orf58, C8orf76,
C8orf82, C8orf88, C9, C9orf152, C9orf40, C9orf43, C9orf72, C9orf78, C9orf85, CA10, CA11, CA12, CA13, CA2, CA5A, CA8, CA9, CAAP1, CAB39, CAB39L, CABIN1, CABLES1, CABLES2, CABP1, CABP4,
CACFD1, CACHD1, CACNA1A, CACNA1B, CACNA1C, CACNA1D, CACNA1E, CACNA1G, CACNA1H, CACNA1I, CACNA1S, CACNA2D1, CACNA2D3, CACNA2D4, CACNB1, CACNB2, CACNB3, CACNB4, CACNG1, CACNG2, CACNG4, CACNG6, CACTIN, CACUL1, CACYBP,
CAD, CADM1, CADM2, CADM3, CADM4, CADPS, CAGE1, CALB1, CALB2, CALCB, CALCOCO1, CALCOCO2, CALCR, CALCRL, CALD1, CALHM1, CALHM2, CALHM6, CALM1, CALM2, CALM3, CALML4, CALR, CALR3, CALU,
CAMK1, CAMK1D, CAMK2B, CAMK2D, CAMK2G, CAMK2N1, CAMK2N2, CAMKK1, CAMKK2, CAMKMT, CAMKV, CAMLG, CAMP, CAMSAP1, CAMSAP2, CAMSAP3, CAMTA1, CAMTA2, CAND1, CANT1, CANX, CAP1, CAP2, CAPG, CAPN1,
CAPN10, CAPN12, CAPN14, CAPN15, CAPN2, CAPN3, CAPN5, CAPN7, CAPNS1, CAPRIN1, CAPRIN2, CAPS2, CAPZA1, CAPZA2, CAPZB, CARD10, CARD11, CARD14, CARD16, CARD19, CARD8, CARD9, CARF, CARHSP1, CARINH,
CARM1, CARMIL1, CARMIL2, CARMIL3, CARNMT1, CARS1, CARS2, CARTPT, CASC3, CASD1, CASK, CASKIN1, CASKIN2, CASP2, CASP3, CASP4, CASP6, CASP7, CASP8, CASP9, CASR, CASS4, CAST, CASTOR1, CASTOR2,
CASTOR3P, CASZ1, CAT, CATSPER1, CATSPER4, CATSPERD, CATSPERE, CATSPERG, CATSPERT, CATSPERZ, CAV1, CAVIN2, CBARP, CBFA2T2, CBFA2T3, CBFB, CBL, CBLB, CBLC, CBLL1, CBLN1, CBLN3, CBR4, CBS, CBX1,
CBX2, CBX3, CBX4, CBX5, CBX6, CBX7, CBX8, CBY1, CC2D1A, CC2D1B, CC2D2B, CCAR1, CCAR2, CCBE1, CCDC102A, CCDC102B, CCDC106, CCDC107, CCDC110, CCDC112, CCDC116, CCDC117, CCDC12, CCDC121, CCDC122,
CCDC124, CCDC125, CCDC126, CCDC127, CCDC13, CCDC134, CCDC136, CCDC137, CCDC138, CCDC14, CCDC140, CCDC142, CCDC144A, CCDC146, CCDC148, CCDC149, CCDC15, CCDC150, CCDC154, CCDC157, CCDC159, CCDC163, CCDC166, CCDC167, CCDC169,
CCDC17, CCDC170, CCDC171, CCDC174, CCDC175, CCDC18, CCDC180, CCDC183, CCDC184, CCDC186, CCDC187, CCDC191, CCDC192, CCDC194, CCDC197, CCDC198, CCDC22, CCDC24, CCDC25, CCDC27, CCDC28A, CCDC28A-AS1, CCDC28B, CCDC3, CCDC30,
CCDC32, CCDC34, CCDC38, CCDC39, CCDC40, CCDC42, CCDC43, CCDC47, CCDC51, CCDC57, CCDC59, CCDC6, CCDC61, CCDC66, CCDC68, CCDC69, CCDC7, CCDC71, CCDC71L, CCDC77, CCDC78, CCDC8, CCDC82, CCDC83, CCDC85A,
CCDC85B, CCDC85C, CCDC86, CCDC87, CCDC88A, CCDC88B, CCDC88C, CCDC9, CCDC90B, CCDC91, CCDC92, CCDC97, CCDC9B, CCER2, CCHCR1, CCL1, CCL15, CCL15-CCL14, CCL16, CCL19, CCL2, CCL20, CCL24, CCL26, CCL27,
CCL28, CCL3, CCL3L1, CCL4, CCL5, CCL7, CCM2, CCM2L, CCN1, CCN2, CCN3, CCN4, CCN5, CCNA1, CCNA2, CCNB1, CCNB1IP1, CCNB2, CCNC, CCND1, CCND2, CCND3, CCNDBP1, CCNE1, CCNE2,
CCNF, CCNG1, CCNG2, CCNH, CCNI, CCNI2, CCNJ, CCNJL, CCNK, CCNL1, CCNL2, CCNO, CCNP, CCNQ, CCNT1, CCNT2, CCNY, CCNYL1, CCP110, CCPG1, CCR1, CCR7, CCRL2, CCS, CCSAP,
CCSER2, CCT2, CCT3, CCT4, CCT5, CCT6A, CCT6B, CCT7, CCT8, CCZ1, CCZ1B, CD101, CD109, CD151, CD163L1, CD164, CD164L2, CD19, CD22, CD24, CD244, CD248, CD274, CD276, CD28,
CD2AP, CD2BP2, CD300A, CD300LB, CD300LD, CD300LF, CD320, CD33, CD34, CD37, CD38, CD3D, CD4, CD40, CD44, CD46, CD47, CD48, CD5, CD53, CD55, CD58, CD59, CD6, CD63,
CD68, CD7, CD70, CD72, CD74, CD79A, CD79B, CD81, CD82, CD83, CD8A, CD9, CD93, CD99, CD99L2, CDA, CDADC1, CDAN1, CDC123, CDC14A, CDC14B, CDC16, CDC20, CDC20B, CDC23,
CDC25A, CDC25B, CDC25C, CDC26, CDC27, CDC34, CDC37, CDC37L1, CDC40, CDC42, CDC42BPB, CDC42BPG, CDC42EP1, CDC42EP2, CDC42EP3, CDC42EP4, CDC42EP5, CDC42SE1, CDC42SE2, CDC45, CDC50A, CDC50B, CDC5L, CDC6, CDC7,
CDC73, CDCA2, CDCA3, CDCA4, CDCA5, CDCA7, CDCA7L, CDCA8, CDCP2, CDH11, CDH12, CDH13, CDH15, CDH18, CDH2, CDH20, CDH22, CDH23, CDH24, CDH5, CDH6, CDHR2, CDHR3, CDHR4, CDHR5,
CDIN1, CDIP1, CDIPT, CDK1, CDK10, CDK11A, CDK11B, CDK12, CDK13, CDK14, CDK15, CDK16, CDK17, CDK18, CDK19, CDK2, CDK20, CDK2AP1, CDK2AP2, CDK3, CDK4, CDK5, CDK5R1, CDK5R2, CDK5RAP1,
CDK5RAP2, CDK5RAP3, CDK6, CDK7, CDK8, CDK9, CDKAL1, CDKL1, CDKL2, CDKL3, CDKL4, CDKL5, CDKN1A, CDKN1B, CDKN1C, CDKN2A, CDKN2AIP, CDKN2B, CDKN2C, CDKN2D, CDKN3, CDNF, CDON, CDPF1, CDR2,
CDR2L, CDS1, CDS2, CDT1, CDV3, CDX1, CDYL, CDYL2, CEACAM1, CEACAM19, CEACAM21, CEACAM3, CEACAM4, CEACAM5, CEACAM7, CEBPA, CEBPB, CEBPE, CEBPG, CEBPZ, CEBPZOS, CELF1, CELF2, CELF3, CELF4,
CELF5, CELF6, CELSR1, CELSR2, CELSR3, CEMIP, CEMIP2, CEMP1, CENATAC, CENPA, CENPB, CENPBD1P, CENPC, CENPE, CENPF, CENPH, CENPI, CENPK, CENPL, CENPM, CENPN, CENPO, CENPP, CENPQ, CENPS,
CENPS-CORT, CENPT, CENPU, CENPV, CENPW, CENPX, CEP104, CEP112, CEP120, CEP128, CEP131, CEP135, CEP15, CEP152, CEP162, CEP164, CEP170, CEP170B, CEP19, CEP192, CEP20, CEP250, CEP290, CEP295, CEP350,
CEP41, CEP43, CEP44, CEP55, CEP57, CEP57L1, CEP63, CEP68, CEP70, CEP72, CEP76, CEP78, CEP83, CEP85, CEP85L, CEP89, CEP95, CEPT1, CERCAM, CERK, CERKL, CERS2, CERS3, CERS4, CERS5,
CERS6, CERT1, CES1, CES2, CES3, CES4A, CES5A, CETN2, CETN3, CETP, CFAP100, CFAP119, CFAP144, CFAP157, CFAP161, CFAP184, CFAP20, CFAP206, CFAP20DC, CFAP210, CFAP251, CFAP263, CFAP276, CFAP298, CFAP298-TCP10L,
CFAP36, CFAP410, CFAP418, CFAP43, CFAP45, CFAP46, CFAP52, CFAP53, CFAP54, CFAP57, CFAP58, CFAP61, CFAP68, CFAP69, CFAP73, CFAP74, CFAP77, CFAP90, CFAP91, CFAP92, CFAP96, CFAP97, CFAP97D1, CFAP99, CFB,
CFD, CFDP1, CFHR2, CFI, CFL1, CFL2, CFLAR, CFP, CGAS, CGB7, CGGBP1, CGN, CGREF1, CGRRF1, CH25H, CHAC1, CHAC2, CHADL, CHAF1A, CHAF1B, CHAMP1, CHAT, CHCHD1, CHCHD10, CHCHD2,
CHCHD3, CHCHD4, CHCHD5, CHCHD6, CHCHD7, CHCT1, CHD1, CHD1L, CHD2, CHD3, CHD4, CHD5, CHD6, CHD8, CHD9, CHDH, CHEK1, CHEK2, CHERP, CHFR, CHGB, CHI3L1, CHI3L2, CHIC1, CHIC2,
CHID1, CHIT1, CHKA, CHKB, CHKB-CPT1B, CHL1, CHLSN, CHM, CHML, CHMP1A, CHMP1B, CHMP2A, CHMP2B, CHMP3, CHMP4A, CHMP4B, CHMP4C, CHMP5, CHMP6, CHMP7, CHN1, CHN2, CHODL, CHP1, CHPF,
CHPF2, CHPT1, CHRAC1, CHRM4, CHRNA3, CHRNA4, CHRNA5, CHRNA6, CHRNA7, CHRNB1, CHRNB2, CHRNE, CHST10, CHST11, CHST12, CHST13, CHST14, CHST15, CHST2, CHST3, CHST8, CHSY1, CHSY3, CHTF18, CHTF8,
CHTOP, CHUK, CHURC1, CHURC1-FNTB, CIAO1, CIAO2A, CIAO2B, CIAO3, CIAPIN1, CIB1, CIB2, CIB4, CIC, CIDEA, CIDEB, CIDEC, CIITA, CILK1, CILP2, CIMAP1B, CIMAP1D, CIMAP2, CIMAP3, CIMIP2C, CIMIP5,
CIMIP6, CIMIP7, CINP, CIP2A, CIPC, CIRBP, CIROZ, CIRSR, CISD1, CISD2, CISD3, CISH, CIT, CITED1, CITED2, CITED4, CIZ1, CKAP2, CKAP2L, CKAP4, CKAP5, CKB, CKLF, CKLF-CMTM1, CKM,
CKS1B, CKS2, CLASP1, CLASP2, CLASRP, CLBA1, CLCC1, CLCF1, CLCN2, CLCN3, CLCN5, CLCN6, CLCN7, CLDN1, CLDN14, CLDN15, CLDN16, CLDN2, CLDN4, CLDN5, CLDN6, CLDN7, CLDND1, CLDND2, CLEC11A,
CLEC12A, CLEC16A, CLEC1A, CLEC5A, CLEC9A, CLECL1, CLGN, CLHC1, CLIC1, CLIC3, CLIC4, CLIC5, CLINT1, CLIP1, CLIP2, CLIP3, CLIP4, CLK1, CLK2, CLK3, CLK4, CLMB, CLMN, CLN3, CLN5,
CLN6, CLN8, CLNK, CLNS1A, CLOCK, CLP1, CLPB, CLPP, CLPSL1, CLPSL2, CLPTM1, CLPTM1L, CLPX, CLSPN, CLSTN1, CLSTN3, CLTA, CLTB, CLTC, CLTCL1, CLU, CLUH, CLUL1, CLYBL, CMA1,
CMAS, CMC1, CMC2, CMC4, CMIP, CMKLR1, CMKLR2, CMPK1, CMPK2, CMSS1, CMTM1, CMTM2, CMTM3, CMTM4, CMTM6, CMTM7, CMTM8, CMTR1, CMTR2, CNBD2, CNBP, CNDP1, CNDP2, CNEP1R1, CNGA1,
CNGA4, CNIH1, CNIH2, CNIH3, CNIH4, CNKSR1, CNKSR2, CNKSR3, CNMD, CNN2, CNN3, CNNM2, CNNM3, CNNM4, CNOT1, CNOT10, CNOT11, CNOT12, CNOT2, CNOT3, CNOT4, CNOT6, CNOT6L, CNOT7, CNOT8,
CNOT9, CNP, CNPPD1, CNPY2, CNPY3, CNPY4, CNR1, CNR2, CNRIP1, CNST, CNTD1, CNTLN, CNTN2, CNTN4, CNTNAP1, CNTNAP2, CNTNAP5, CNTRL, CNTROB, COA1, COA3, COA4, COA5, COA6, COA7,
COA8, COASY, COBLL1, COCH, COG1, COG2, COG3, COG4, COG5, COG6, COG7, COG8, COIL, COL13A1, COL16A1, COL17A1, COL18A1, COL1A1, COL1A2, COL20A1, COL22A1, COL24A1, COL27A1, COL4A1, COL4A2,
COL4A3, COL5A1, COL6A1, COL6A2, COL7A1, COL8A1, COL8A2, COL9A1, COL9A2, COL9A3, COLEC11, COLGALT1, COLGALT2, COMMD1, COMMD10, COMMD2, COMMD3, COMMD3-BMI1, COMMD4, COMMD5, COMMD6, COMMD7, COMMD8, COMMD9, COMP,
COMT, COMTD1, COP1, COPA, COPB1, COPB2, COPE, COPG1, COPG2, COPRS, COPS2, COPS3, COPS4, COPS5, COPS6, COPS7A, COPS7B, COPS8, COPS9, COPZ1, COPZ2, COQ10A, COQ10B, COQ2, COQ3,
COQ4, COQ5, COQ6, COQ7, COQ8A, COQ8B, COQ9, CORO1A, CORO1B, CORO1C, CORO2A, CORO2B, CORO6, CORO7, CORO7-PAM16, COTL1, COX10, COX11, COX14, COX15, COX16, COX17, COX18, COX19, COX20,
COX4I1, COX4I2, COX5A, COX5B, COX6A1, COX6B1, COX6B2, COX6C, COX7A2, COX7A2L, COX7C, COX8A, COX8C, COXFA4, COXFA4L2, COXFA4L3, CP, CPA1, CPA4, CPA6, CPAMD8, CPAP, CPB2, CPD, CPE,
CPEB1, CPEB2, CPEB3, CPEB4, CPED1, CPLANE2, CPLX1, CPLX2, CPLX3, CPM, CPN2, CPNE1, CPNE2, CPNE3, CPNE6, CPNE7, CPNE8, CPNE9, CPOX, CPPED1, CPQ, CPS1, CPSF1, CPSF2, CPSF3,
CPSF4, CPSF4L, CPSF6, CPSF7, CPT1A, CPT2, CPTP, CPVL, CPXM1, CR1L, CR2, CRABP1, CRABP2, CRACD, CRACDL, CRACR2B, CRADD, CRAMP1, CRAT, CRB3, CRBN, CRCP, CREB1, CREB3, CREB3L3,
CREB3L4, CREB5, CREBBP, CREBL2, CREBRF, CREBZF, CREG1, CREG2, CRELD1, CRELD2, CREM, CRH, CRIM1, CRIP1, CRIP2, CRIPAK, CRIPT, CRIPTO, CRISP2, CRISPLD2, CRK, CRKL, CRLF1, CRLF2, CRLF3,
CRLS1, CRMP1, CRNKL1, CROCC, CROT, CRPPA, CRTAC1, CRTAP, CRTC1, CRTC2, CRTC3, CRY1, CRY2, CRYAB, CRYBB1, CRYBG1, CRYBG2, CRYBG3, CRYGC, CRYGN, CRYGS, CRYL1, CRYM, CRYZ, CRYZL1,
CS, CSAD, CSDE1, CSE1L, CSF1, CSF1R, CSF2, CSF2RA, CSF3, CSF3R, CSGALNACT1, CSGALNACT2, CSK, CSKMT, CSMD1, CSMD2, CSNK1A1, CSNK1D, CSNK1E, CSNK1G1, CSNK1G2, CSNK1G3, CSNK2A1, CSNK2A2, CSNK2B,
CSPG4, CSPP1, CSRNP1, CSRNP2, CSRNP3, CSRP1, CSRP3, CST3, CST5, CST6, CST7, CST9, CSTB, CSTF1, CSTF2, CSTF2T, CSTF3, CT62, CTBP1, CTBP2, CTBS, CTC1, CTCF, CTCFL, CTDNEP1,
CTDP1, CTDSP1, CTDSP2, CTDSPL, CTDSPL2, CTF1, CTH, CTHRC1, CTIF, CTNNA1, CTNNA2, CTNNAL1, CTNNB1, CTNNBIP1, CTNNBL1, CTNND1, CTNND2, CTNS, CTPS1, CTPS2, CTR9, CTSA, CTSB, CTSC, CTSD,
CTSG, CTSH, CTSL, CTSV, CTSW, CTSZ, CTTN, CTTNBP2, CTU1, CTU2, CTXN1, CTXN2, CUEDC1, CUEDC2, CUL1, CUL2, CUL3, CUL4A, CUL4B, CUL5, CUL7, CUL9, CUTA, CUTC, CUX1,
CUX2, CUZD1, CWC15, CWC22, CWC25, CWC27, CWF19L1, CWF19L2, CWH43, CX3CR1, CXADR, CXCL12, CXCL16, CXCL17, CXCL2, CXCL3, CXCL6, CXCL8, CXCR2, CXCR3, CXCR4, CXCR5, CXorf38, CXorf58, CXorf65,
CXXC1, CXXC4, CXXC5, CYB561, CYB561A3, CYB561D1, CYB561D2, CYB5A, CYB5B, CYB5D1, CYB5D2, CYB5R1, CYB5R2, CYB5R3, CYB5R4, CYB5R5, CYBA, CYBC1, CYBRD1, CYC1, CYCS, CYFIP1, CYFIP2, CYGB, CYLD,
CYP11A1, CYP17A1, CYP19A1, CYP1A1, CYP1B1, CYP20A1, CYP21A2, CYP24A1, CYP26A1, CYP26B1, CYP27A1, CYP2D6, CYP2D7, CYP2E1, CYP2F1, CYP2R1, CYP2S1, CYP2W1, CYP39A1, CYP3A43, CYP46A1, CYP4A11, CYP4F11, CYP4F12, CYP4F3,
CYP4V2, CYP4X1, CYP51A1, CYP7A1, CYP7B1, CYP8B1, CYREN, CYRIA, CYRIB, CYSRT1, CYSTM1, CYTH1, CYTH2, CYTH3, CYTH4, CYTIP, CYTL1, CYYR1, CZIB, D2HGDH, DAAM1, DAB1, DAB2, DAB2IP, DACH1,
DACT1, DACT2, DACT3, DAD1, DAG1, DAGLA, DAGLB, DALRD3, DAO, DAP, DAP3, DAPK1, DAPK2, DAPK3, DAPP1, DARS1, DARS2, DAW1, DAXX, DAZAP1, DAZAP2, DBF4, DBF4B, DBI, DBN1,
DBNDD1, DBNL, DBP, DBR1, DBT, DCAF1, DCAF11, DCAF12, DCAF13, DCAF15, DCAF16, DCAF17, DCAF5, DCAF6, DCAF7, DCAF8, DCAKD, DCBLD1, DCBLD2, DCC, DCDC2, DCHS2, DCK, DCLRE1A, DCLRE1B,
DCLRE1C, DCP1A, DCP1B, DCP2, DCPH1, DCPS, DCSTAMP, DCTD, DCTN1, DCTN2, DCTN3, DCTN4, DCTN5, DCTN6, DCTPP1, DCUN1D1, DCUN1D2, DCUN1D3, DCUN1D4, DCUN1D5, DCXR, DDA1, DDAH2, DDB1, DDB2,
DDC, DDHD1, DDHD2, DDI2, DDIAS, DDIT3, DDIT4, DDN, DDO, DDOST, DDR1, DDX1, DDX10, DDX11, DDX17, DDX18, DDX19A, DDX19B, DDX21, DDX23, DDX24, DDX25, DDX27, DDX31, DDX39A,
DDX39B, DDX3X, DDX41, DDX42, DDX43, DDX46, DDX47, DDX49, DDX5, DDX50, DDX51, DDX52, DDX54, DDX55, DDX56, DDX59, DDX6, DDX60L, DEAF1, DECR1, DECR2, DEDD, DEDD2, DEF6, DEF8,
DEFB1, DEGS1, DEGS2, DEK, DELE1, DEMA1, DENND10, DENND11, DENND1A, DENND1B, DENND1C, DENND2A, DENND2B, DENND2C, DENND2D, DENND3, DENND4A, DENND4B, DENND4C, DENND5A, DENND5B, DENND6A, DENND6B, DENR, DEPDC1,
DEPDC1B, DEPDC4, DEPDC5, DEPDC7, DEPP1, DEPTOR, DERA, DERL1, DERL2, DERL3, DERPC, DES, DESI1, DESI2, DET1, DEUP1, DEXI, DFFA, DFFB, DGAT1, DGAT2, DGCR2, DGCR6L, DGCR8, DGKA,
DGKD, DGKE, DGKG, DGKH, DGKQ, DGKZ, DGLUCY, DGUOK, DHCR24, DHCR7, DHDDS, DHDH, DHFR, DHFR2, DHODH, DHPS, DHRS1, DHRS11, DHRS12, DHRS13, DHRS2, DHRS3, DHRS4, DHRS4L2, DHRS7,
DHRS7B, DHRS9, DHRSX, DHTKD1, DHX15, DHX16, DHX29, DHX30, DHX32, DHX33, DHX34, DHX35, DHX36, DHX37, DHX38, DHX40, DHX57, DHX58, DHX8, DHX9, DIABLO, DIAPH1, DIAPH2, DIAPH3, DICER1,
DIDO1, DIMT1, DIO1, DIP2A, DIP2B, DIP2C, DIP2C-AS1, DIPK1A, DIPK2A, DIRAS1, DIS3, DIS3L, DIS3L2, DISC1, DISP2, DISP3, DIXDC1, DKC1, DKK1, DKKL1, DLAT, DLC1, DLD, DLEC1, DLEU1,
DLEU7, DLG1, DLG2, DLG4, DLG5, DLGAP1, DLGAP3, DLGAP4, DLGAP5, DLK2, DLL1, DLL4, DLST, DLX1, DLX2, DLX3, DLX4, DLX6, DMAC2, DMAC2L, DMAP1, DMC1, DMD, DMGDH, DMKN,
DMPK, DMRT1, DMRT2, DMRT3, DMRTA2, DMRTC2, DMTF1, DMTN, DMWD, DMXL1, DMXL2, DNA2, DNAAF1, DNAAF10, DNAAF11, DNAAF19, DNAAF3, DNAAF4, DNAAF5, DNAAF8, DNAAF9, DNAH1, DNAH10, DNAH11, DNAH14,
DNAH17, DNAH2, DNAH7, DNAH8, DNAI1, DNAI3, DNAI4, DNAI7, DNAJA1, DNAJA2, DNAJA3, DNAJA4, DNAJB1, DNAJB11, DNAJB12, DNAJB14, DNAJB2, DNAJB4, DNAJB5, DNAJB6, DNAJB8, DNAJB9, DNAJC1, DNAJC10, DNAJC11,
DNAJC12, DNAJC13, DNAJC14, DNAJC16, DNAJC17, DNAJC18, DNAJC19, DNAJC2, DNAJC21, DNAJC24, DNAJC25, DNAJC25-GNG10, DNAJC27, DNAJC28, DNAJC3, DNAJC30, DNAJC4, DNAJC5, DNAJC6, DNAJC7, DNAJC8, DNAL1, DNAL4, DNASE1, DNASE1L1,
DNASE1L2, DNASE2, DNER, DNLZ, DNM1, DNM1L, DNM2, DNM3, DNMBP, DNMT1, DNMT3A, DNMT3B, DNMT3L, DNPEP, DNPH1, DNTTIP1, DNTTIP2, DOC2A, DOC2B, DOCK1, DOCK10, DOCK11, DOCK2, DOCK4, DOCK5,
DOCK6, DOCK7, DOCK8, DOCK9, DOHH, DOK1, DOK2, DOK3, DOK4, DOK6, DOK7, DOLK, DOLPP1, DONSON, DOP1A, DOP1B, DORIP1, DOT1L, DPAGT1, DPCD, DPEP1, DPEP2, DPF1, DPF2, DPF3,
DPH1, DPH2, DPH3, DPH5, DPH6, DPH7, DPM1, DPM2, DPM3, DPP3, DPP7, DPP8, DPP9, DPY19L1, DPY19L3, DPY19L4, DPY30, DPYD, DPYS, DPYSL2, DPYSL3, DPYSL5, DQX1, DR1, DRAM1,
DRAM2, DRAP1, DRAXIN, DRC10, DRC11, DRC12, DRC2, DRC3, DRC4, DRC5, DRC7, DRC8, DRC9, DRD3, DRG1, DRG2, DROSHA, DSC2, DSC3, DSCAM, DSCAML1, DSCC1, DSE, DSG2, DSN1,
DSP, DST, DSTN, DSTYK, DTD1, DTD2, DTL, DTNB, DTNBP1, DTWD1, DTWD2, DTX1, DTX3L, DTX4, DTYMK, DUS1L, DUS2, DUS3L, DUS4L, DUSP1, DUSP10, DUSP11, DUSP12, DUSP13B, DUSP14,
DUSP15, DUSP16, DUSP18, DUSP19, DUSP2, DUSP22, DUSP23, DUSP26, DUSP28, DUSP29, DUSP3, DUSP4, DUSP5, DUSP6, DUSP7, DUSP8, DUSP9, DUT, DUX4, DVL1, DVL2, DVL3, DXO, DYDC2, DYM,
DYNC1H1, DYNC1I1, DYNC1I2, DYNC1LI1, DYNC1LI2, DYNC2H1, DYNC2I1, DYNC2I2, DYNC2LI1, DYNLL1, DYNLL2, DYNLRB1, DYNLRB2, DYNLT1, DYNLT2, DYNLT2B, DYNLT3, DYNLT4, DYRK1A, DYRK1B, DYRK2, DYRK3, DYRK4, DYSF, DZANK1,
DZIP1, DZIP1L, DZIP3, E2F1, E2F2, E2F3, E2F4, E2F5, E2F6, E2F7, E2F8, E4F1, EAF1, EAF2, EAPP, EARS2, EBAG9, EBF1, EBF3, EBF4, EBI3, EBNA1BP2, EBP, EBPL, ECD
